Organism: Homo sapiens
Source: KEA3, Cheng.PPI library
Content: binding partners compiled by Cheng and colleagues

Interacting proteins (7):
- CDC42BPA (CDC42 binding protein kinase alpha)
- CFL1 (cofilin 1)
- GSN (gelsolin)
- HIPK3 (homeodomain interacting protein kinase 3)
- LIMK1 (LIM domain kinase 1)
- PARD3 (par-3 family cell polarity regulator)
- ROCK1 (Rho associated coiled-coil containing protein kinase 1)

Kinase: LIMK2 (LIM domain kinase 2)
